Transcription factor: ZNF335 (zinc finger protein 335)
Species: Homo sapiens
Database: ChEA3 tissue library, skin
Content: genes co-expressed with the factor in samples of this tissue

Co-expressed genes (300):
RP1-196A12.1, RP11-629O1.4, IL17C, NDUFB4P8, ABC8-43014700C16.1, CTC-412M14.5, AC074338.4, NIFKP9, FAM204BP, RP11-420K14.6, ZNF322P1, RP11-616K22.1, BRI3BPP1, DDX41, RP11-252I14.2, CNNM1, HMGB1P24, GTF2IP23, ZNF407, HELQ, MED13P1, MT1DP, ZNF446, DELE1, TEX21P,
GFM1, RP11-525G12.1, ZBTB48, RP11-357G3.1, LINC01556, WASH3P, RPL5P4, OR7E35P, RP11-248C1.4, RP11-401L13.4, CDK15, TNK2, MAN2C1, ZNF34, RP11-689J19.1, TTC21A, E4F1, WASH2P, KIFC3, RP1-37M3.8, MAPK8IP3, FAM193B, HECTD4, MATCAP1, MAU2,
ZNF276, INTS11, KMT2B, CLK3, PLK5, RALGDS, DNM2, MZF1, PKD1P6, ARHGEF1, ENGASE, ACAP3, RTEL1-TNFRSF6B, RP11-206L10.2, GLI4, LENG8, KIFC2, CLASRP, AC007394.3, MROH1, SH3GLB2, ZNF316, WASH6P, WASH5P, GAK,
TEPSIN, PIDD1, PLEKHM1P1, MYO19, MIB2, PLEKHG5, SP140L, SGSM2, PILRB, NISCH, RPL36AP13, TYK2, CAPN15, KLC1, RHOT2, ANAPC2, CTC-471F3.5, TAF1C, MLLT6, NPIPB3, GRK2, PLEKHN1, SPSB3, PRKD2, NSUN5P1,
D2HGDH, JMJD7-PLA2G4B, ATAD3B, TRAPPC12, ATP13A1, RP11-681H10.1, AP1G2, GIGYF1, VAC14, ATG16L2, ANO9, HGS, ZFTRAF1, EML3, SYMPK, DUS3L, ABHD17A, DHX34, MAP3K6, AP5Z1, SFSWAP, KAT2A, CCNL2, ZMIZ2, RPS6KB2,
NBEAL2, PLXNB1, PPP1R16A, DAGLB, GGA1, WDR90, ARMC5, AGAP4, SBNO2, RPTOR, SIN3B, PPFIA3, KCTD13, AKT2, MIGA2, SYT8, UBE2G2, TMEM259, CDC42BPG, GOLGA8B, SLC12A9, MINK1, ARHGAP27, DGKZ, TNFRSF25,
ULK3, SH2B1, CC2D1A, FAAP100, CENPT, SIRT7, LAMTOR5P1, TRAPPC14, MSTO1, SYCP2, USP20, NPEPL1, SNAPC4, ZSWIM8, BRF1, HIP1R, ATG2A, RP11-34P13.15, TBC1D10A, RECQL5, REXO1, STK11IP, MAVS, PER1, ACADVL,
LTB4R2, NUDT8, USP19, MYO18A, DOCK6, SLC35H1, INTS1, C1orf159, RNF126, POLM, TBC1D8, FBF1, BRD9, TOM1L2, UBR4, NPHP4, DUS1L, DBNL, RP11-2C24.9, ARHGEF4, HMGXB3, WASH7P, TUBGCP6, CLUHP3, CACTIN,
NPIPB5, MAPKBP1, ATG4D, SACK1G, OR7E38P, NUTM2A, SMG5, SEPTIN5, CCAR2, USP36, RP11-404P21.9, ZNF783, ZZEF1, XRCC3, FO538757.1, NPIPA1, EXOC3, ADAT3, CLUH, OR7E24, CEP170B, PPP6R2, PHRF1, IGIP, COQ4,
PNPLA7, RELT, ARHGEF10L, CYTH2, SLC25A29, FAM229A, HDAC10, CCDC57, STARD3, RPL29P14, ZBTB7B, ABCB8, CUL9, QTRT1, TRIM11, HERC2P2, NUTM2G, SNRNP70, EPN1, IL17RC, SLC26A1, RPP14, GOLGA8A, LDB1, TSNARE1,
ZNF692, ACIN1, TAF1A, RAB40C, TNPO2, TRIM66, NUTM2D, PLEKHH3, LMNTD2, RP11-152F13.13, SEC24D, NOP9, FHIP2B, TMEM134, TRIM62, MAPK7, PKP3, TMEM63A, LRSAM1, ANO8, TSKU, TRRAP, SCRIB, SUGP2, AKAP8L,
FBXL6, POLR2J3, PKD1, PKD1P1, CIC, CROCCP2, XAB2, BAIAP2, RP11-848G14.5, RNF31, NR1H2, KLHL21, KLHDC4, ZNF512B, DOT1L, KMT2D, AGAP6, RP11-369K16.1, AP5B1, GTF2IP20, TBC1D9B, MEMO1P3, HR, PIGG, MED15
